Organism: Drosophila melanogaster
Source: FlyEnrichr library GO Biological Process 2018
Set type: genes annotated to a Gene Ontology biological process

Genes (9):
Abi, cher, hemo, Mitf, Rab21, Rab3GAP1, Sbf, Syt1, Syt4

Gene list: positive regulation of organelle organization (GO:0010638)
